# sucrose synthase activity

Organism: Arabidopsis thaliana
Source: Gene Ontology annotations
Aspect: molecular function
Evidence codes: IBA biological aspect of ancestor; IDA direct assay; IEA electronic annotation; IGI genetic interaction; IMP mutant phenotype; ISS sequence or structural similarity

Catalysis of the reaction: an NDP-alpha-D-glucose + D-fructose = a ribonucleoside 5'-diphosphate + H+ + sucrose. The phosphate acceptor can be UDP or ADP.

Genes annotated directly (6):
- SUS1 (sucrose synthase 1): enables, IDA PMID:17257168; IGI with SUS4 PMID:17257168; IDA PMID:17499718; IDA PMID:22184213; 4 more
- SUS2: enables, IMP PMID:20559653; IEA; IBA
- SUS3 (sucrose synthase 3): enables, IDA PMID:17257168; IDA PMID:22184213; IEA; IBA
- SUS4 (sucrose synthase 4): enables, IDA PMID:17257168; IGI with SUS1 PMID:17257168; IEA; IBA
- SUS5 (sucrose synthase 5): enables, IDA PMID:17257168; IEA; IBA
- SUS6 (sucrose synthase 6): enables, IDA PMID:17257168; IEA; IBA

Identifier: GO:0016157
Parent terms: is a UDP-glucosyltransferase activity
